# response to diphenyl ether

Organism: Rattus norvegicus
Source: Gene Ontology annotations
Aspect: biological process
Evidence codes: IEP expression pattern

Any process that results in a change in state or activity of a cell or an organism (in terms of movement, secretion, enzyme production, gene expression, etc.) as a result of a diphenyl ether stimulus.

Genes annotated directly (1):
- Cyp1a1 (cytochrome P450, family 1, subfamily a, polypeptide 1): involved in, IEP PMID:18978342

Identifier: GO:1901497
Parent terms: is a response to ether
